Organism: Homo sapiens
Source: Harmonizome dataset DisGeNET Gene-Disease Associations
Set type: disease
Association: gene-disease associations curated from genetic association studies
Measurement: genetic association by data aggregation from genome-wide association and other genetic association studies

Genes (13):
MAOA, LEP, PSEN1, NPS, PRNP, OPN1SW, FKBP5, ITGAL, APOE, NPY, IL6, SLC6A4, ATXN1

Set: Clinical Depression
Link: https://www.disgenet.org/browser/0/1/0/C2362914
